ATP-dependent RNA helicase activity
Homo sapiens, miEAA, miRPathDB GO Molecular function mature

microRNAs (8):
hsa-miR-744-5p, hsa-miR-331-3p, hsa-miR-149-5p, hsa-let-7b-5p, hsa-miR-3115, hsa-miR-99a-5p, hsa-miR-548at-5p, hsa-miR-1180-3p
